# CHEMBL1969102

Organism: Homo sapiens
Source: DSigDB
Evidence: kinase inhibitor profiling, Roche panel

Targets (11):
- BLK (BLK proto-oncogene, Src family tyrosine kinase): Ki 3.16228 nM
- FLT1 (fms related receptor tyrosine kinase 1): Ki 0.251189 nM
- CSF1R (colony stimulating factor 1 receptor): Ki 2.51189 nM
- FYN (FYN proto-oncogene, Src family tyrosine kinase): Ki 0.316228 nM
- KDR (kinase insert domain receptor): Ki 3.16228 nM
- FGFR1 (fibroblast growth factor receptor 1): Ki 12.5893 nM
- SRC (SRC proto-oncogene, non-receptor tyrosine kinase): Ki 12.5893 nM
- FLT4 (fms related receptor tyrosine kinase 4): Ki 2.51189 nM
- LYN (LYN proto-oncogene, Src family tyrosine kinase): Ki 3.98107 nM
- ABL1 (ABL proto-oncogene 1, non-receptor tyrosine kinase): Ki 1.58489 nM
- KIT (KIT proto-oncogene, receptor tyrosine kinase): Ki 1.25893 nM
